LTBP1
Homo sapiens, Enrichr library BioPlex 2017

Set type: proteins that physically interact with the named protein or belong to its complex
Resource: http://bioplex.hms.harvard.edu/

Genes (23):
- BCHE (butyrylcholinesterase)
- CDH5 (cadherin 5)
- CSN1S1 (casein alpha s1)
- DEFA5 (defensin alpha 5)
- EFEMP1 (EGF-like fibulin extracellular matrix protein 1)
- GINM1 (glycosylated integral membrane protein 1)
- HLA-DPA1 (major histocompatibility complex, class II, DP alpha 1)
- KBTBD7 (kelch repeat and BTB domain containing 7)
- KLRG2 (killer cell lectin like receptor G2)
- LOXL3 (lysyl oxidase like 3)
- MMP10 (matrix metallopeptidase 10)
- MMP3 (matrix metallopeptidase 3)
- ODAPH (odontogenesis associated phosphoprotein)
- PCDH12 (protocadherin 12)
- PCDH20 (protocadherin 20)
- PCDHA12 (protocadherin alpha 12)
- PCDHA4 (protocadherin alpha 4)
- PCDHB11 (protocadherin beta 11)
- PCDHGA5 (protocadherin gamma subfamily A, 5)
- PCDHGB4 (protocadherin gamma subfamily B, 4)
- VWCE (von Willebrand factor C and EGF domains)
- ZFP41 (ZFP41 zinc finger protein)
- ZNF408 (zinc finger protein 408)
